Vertebral chordoma
Homo sapiens, DisGeNET, all sources

UMLS: C1859101
Class: Neoplastic Process

Score below 0.1, mostly text-mined (9):
EGFR, AKT1, SMAD3, YBX1, TBX1, MIR140, MIR149, MIR574, MIR1237
